# ventricular trabecula myocardium morphogenesis

Organism: Danio rerio
Source: ZFIN single-gene phenotypes, by affected structure or process
Aspect: biological process

The process in which the anatomical structures of the trabecular cardiac ventricle muscle are generated and organized.

Genes whose perturbation gives this phenotype (2):
- wwtr1 (WW domain containing transcription regulator 1): (decreased process quality) wwtr1<bns35/bns35>; s883Tg ZDB-PUB-180519-2
- rbx1 (ring-box 1, E3 ubiquitin protein ligase): (decreased process quality) rbx1<bns148/bns148> ZDB-PUB-210808-13; (decreased process quality) rbx1<bns148/bns148>; s883Tg ZDB-PUB-210808-13

Identifier: GO:0003222
Parent terms: is a ventricular cardiac muscle tissue morphogenesis; is a heart trabecula morphogenesis
